# Secondary motor area

Organism: Mus musculus (genes given as human orthologs)
Source: Harmonizome dataset Allen Brain Atlas Adult Mouse Brain Tissue Gene Expression Profiles
Set type: tissue
Association: gene-tissue associations by differential expression of gene across tissues
Measurement: gene expression by in situ hybridization

High expression (526):
ZNF43, GCFC2, TMEM45A, SRPX, HNRNPU, LACTB2, CASC3, R3HDM4, IMP3, SPTAN1, ARHGAP32, PCSK2, MDH1, WDR48, HSPBP1, OR4E2, GNL2, MRPL38, SHANK2, KCNV1, ARFGAP2, SLC61A1, TMEM151A, SLC30A8, CREG2,
ATRX, TNFRSF11A, ARPP19, BRK1, PGK1, BORCS6, ADAM15, HTATIP2, EIF3C, GK5, FSCN1, ANTXRL, CAPN5, DNAJA2, ARNT2, GNB1, SHBG, SAFB, TM4SF5, ATXN1, LIN7B, GATAD2B, BOD1, TTC13, GRK6,
NCF4, COX18, ZNF143, FKBP15, H1-3, SRPK2, OSTM1, NOL4, FBXL14, PACS1, PPM1K, CETN1, GNL1, CYRIB, OLFM2, CAMSAP2, DYNC1H1, CYB5D1, TTLL11, RELCH, CORO1B, ZDHHC24, TXN2, PGM2L1, TMEM63C,
LRRC4C, KIFAP3, SNUPN, POLDIP2, BSN, TMED9, TRAK2, RBM34, CACNG3, MAP3K10, RPAP3, SEC11A, ACVR1B, RAB6A, MYO9A, NLGN1, YIPF1, PCNP, ATP8A1, ATXN7L3, SHISA5, DLGAP2, TUBGCP6, CDC26, UBE2E2,
FXYD7, CYFIP2, IRF2BPL, VPS4B, SH3BGRL3, STAP1, VPS45, GOLGA2, RPS6KA3, BCAS2, CHRM3, SFXN3, ATL1, VPS13A, GFRA2, ABHD14A, PAK1, FAM131B, TMEM238, EPHB6, MST1R, USP12, SMYD5, NLRC3, XPNPEP1,
ITSN2, CADM2, CHD5, SMTNL1, TMEM121, SORL1, ZRANB3, HKDC1, NEU1, STARD8, FANCD2OS, RAB1A, ZNF771, ASAP2, PPP1R21, DPP3, CTU1, SUSD5, ESF1, FXN, SUSD4, PCLO, DSG3, CENPI, ST6GAL2,
TNNC1, CDK2AP2, DKKL1, OR5I1, DOC2A, SYTL2, KCNN4, RAB33A, HERC3, TMEM50A, CTNND2, RPE, RALGAPA1, CKAP5, DNAJC14, FGFR1OP2, RAPH1, DMGDH, PPME1, OSBPL2, GINS1, ADAP1, UBR3, MAN1C1, POLR2D,
GNRHR, SNX13, FHOD3, TPR, INPP5D, PSMB10, MYBPHL, OIP5, ZGPAT, ZNF260, NSD3, ZNF287, DPY19L1, NAIF1, POLB, RAB39B, KBTBD12, GIPC1, PPP1R37, TECPR2, MRAS, NANOG, PREX1, GADD45A, ZNF688,
DMAC1, MRPS17, NDRG3, TRIM2, BABAM2, PCDH10, KCNB1, NAPA, RTN4RL2, SPRY2, DDIT3, RNF169, SV2B, IRF2, OXSM, SMIM7, EPOP, IFRD1, OPCML, CGGBP1, TMEM42, ROS1, MYO18A, C15orf40, ZC2HC1A,
LTK, MRPL48, KLHL2, YRDC, SMURF2, TRUB2, MXD1, PIWIL2, STAM, ATG9A, MAGI2, ZDHHC8, TRIM50, TEX28, BMF, UGT1A6, EMC4, KATNAL1, ABCD2, TRIAP1, CPNE8, IL1RAPL2, ADRA1D, KLF10, MMP1,
SH3YL1, SLC50A1, MTERF2, LDLRAD4, CDKL3, SPRED2, CBX6, KCTD13, ADRA2C, IER5L, CHD1L, TRAPPC11, CELSR2, ATP1A1, DPF1, KCNG2, SRM, PPRC1, CTNNA2, TUBGCP2, DUSP9, ATP6V0C, EXTL1, PCDHA6, SNW1,
EVI5, ZDHHC16, UBE2B, PRDM15, CXorf65, TJP1, SYNGR1, DNASE1L2, VIP, NIPA2, RB1, VAPA, RAB11FIP2, MAN1A2, FBXO11, HYKK, MED13L, MYL2, OTUD4, ZWINT, ACAP3, LOC100129520, PDAP1, ROCK1, BMP1,
ARK2C, MED25, FAM117B, CXCL17, CSNK2A2, UBTD2, TIMM13, POLR1F, C11orf68, CD3G, SEC61A1, NLN, STARD3, IGSF9B, EPOR, DACT2, RAP1GAP2, MSL3, MAPK11, AP4S1, SEPTIN1, CARNMT1, DYRK2, RAB17, TAS2R13,
RNF114, NT5C, PRADC1, CTBS, SCN2A, CEBPE, ATL2, UQCC4, KCNMA1, UXS1, AP2A2, PSMA1, ATP8B2, RBBP9, FLRT1, ARPC2, WSB2, RNF8, NCBP2, SPRED3, MMP17, RBM5, TNPO2, GADL1, CKB,
FAM81B, MYSM1, ABCB6, PUSL1, BRME1, RBP2, MPHOSPH9, DPP8, SESN2, KALRN, PPM1H, ACTR1A, GABRA1, AFG2A, RBM7, FRRS1L, CTDP1, DCTN3, KCNH3, CRKL, CASP16P, RCN3, HSPA2, MAFF, RTL6,
RANBP9, NOPCHAP1, MAT2B, DUSP3, TNKS2, SPIN1, CD40LG, EVC2, BMP8A, CFAP251, THAP7, LOC101928761, BAIAP2L2, NACC1, CABIN1, SMYD3, RNF126, MBOAT2, JADE3, DMTN, CSGALNACT1, CSRNP3, ZCCHC3, GPR26, RANBP3,
ITPKA, AQP2, SAP30BP, HECW2, INSM2, SMARCC1, ADGRL1, ARC, GIPC2, CFAP90, IPO5, UTP25, FUBP3, IGFN1, ZNF32, CCDC185, PIK3C2G, CDK11A, BSDC1, CNGA1, KCNH7, NCOR2, CDH10, UBE4B, BCLAF3,
KCNB2, TMEM38A, KIFBP, ARL16, SPECC1L, SRPK1, GIT1, CAP1, NOAZFP, CACNB1, PALMD, MARCHF9, EGLN1, DPPA2, PADI4, VSIG10, VIPR1, MPV17, NSG2, SKAP2, CAMK1G, ENOPH1, PEBP1, SLC39A8, CHMP7,
BORCS7, GRAP, QTMAN, KCNQ5, KIF21B, WWC1, VMO1, RILPL2, MIA3, GALNT4, TMEM106A, MAST3, GPM6A, TYROBP, GTF3A, SLC66A1, ZBTB45, PDZRN3, KIAA1549L, PEX26, WDR47, MLLT3, ATP23, RNF146, IFT54,
CRBN, METTL9, FSTL4, HCFC2, TMEM14A, KLHL28, SH3PXD2A, SGSM3, NRN1, SLC41A2, FBXO4, TOM1, MTMR3, CDH12, CSMD1, SAE1, OPA3, SLC16A7, MGST2, G2E3, DUSP14, CYB5R4, LIMCH1, DPP9, ECHDC2,
PAK5, RBM15, DENND4A, TADA1, CDK13, CYP17A1, PTPN20, AP3M2, GRAMD1B, FYB1, NAF1, GPR158, CLEC18B, TMEM74, MAK16, TRIM31, RRAGD, IFFO2, MAPK4, LAMP5, RGS20, PSD4, RUMY1, NWD2, QRICH1,
FAM171B

Low expression (695):
SPMIP9, CIDEB, EML6, ASTL, LMO1, NCOA4, KNL1, SLC22A6, GK, HCRTR2, SPON2, MAPK12, CDH17, PLXNC1, MICU2, FASTKD4, MYO1F, SLC35E4, SEMA3B, CLRN3, CFAP65, A1CF, METTL22, LRP5, CCNA1,
LRRC69, TACR3, G3BP1, KIF5B, HEPACAM, ADRA2B, NRF1, ESYT1, ZP3, NR4A2, CA1, SLC36A4, KRT40, DBI, CATSPERB, ARMH4, MCOLN3, ADAMTS1, RHOG, PLCD4, AGPAT2, ATP5PF, AAMDC, BTN1A1, TSHB,
SELENOP, CD274, FOXD3, CENPQ, LRRC1, RTEL1, IZUMO3, ALOX5AP, SLC6A9, PMCH, CD81, TULP4, POU4F3, LMBR1L, DTX3, CRB1, ATP4A, GPHN, PALLD, FGF21, CREB5, TEAD2, GALR1, TSPAN9, SLC4A4,
CD300LF, CALML4, NR1H3, WIF1, IRF1, UNC93A, CLEC12A, ODAD2, SMIM20, C3AR1, TRAPPC3L, GJC3, NAALAD2, VWA1, EBF3, FBLN7, SHMT2, GJD3, HOPX, FAM178B, CLIC6, CEP70, ATP13A5, OLIG1, NGDN,
CLVS2, DLX3, NHERF2, OR4D5, RCL1, KCNJ16, CCDC137, SPRY1, DIPK1C, PTPN18, LGALS8, TMEM207, SLC24A1, SOX10, MR1, GBP2, SLC6A4, NTS, MRPS28, DSCAM, PYCR3, ZNF423, CCDC146, ACOT8, UGT2B28,
FEZ1, OLFML1, PDGFRB, CYP2J2, DTNA, TSTD1, AGA, TRPC4AP, GCKR, PAPOLA, BTLA, TMC1, ASCC3, CLDN10, CNMD, MED31, TPP1, FBLN1, SLCO3A1, CD248, NUP43, PRELP, STEAP4, PAX6, POFUT2,
CBX3, SEMA4G, PTDSS2, GJA1, BAZ2B, AK8, RPN2, DPYSL4, SLC4A8, NDUFV3, FCER1G, EIF4G2, OR51A7, CFI, BCAN, OXT, FBRS, GLTP, PHKB, TMEM63A, CNPY1, RAF1, CALCR, CA9, CIAO1,
MGARP, TTLL3, LAT, TTC12, QKI, SLAIN1, KRT25, DENND5A, NACA, LAMP1, CD5L, CALB2, NUDT21, DPP6, SLC19A1, IFT70A, KLKB1, TRIM59, CP, CORO1C, ATP2C1, VTN, MCTP1, SLC29A1, CA14,
PRSS37, NGFR, DCDC2, VTA1, IFT52, NECTIN4, PSMA8, PLTP, ABAT, LOC730159, RPL14, NGB, BBS2, NUP155, CYTIP, PEG3, COL9A1, MRPS22, MNS1, KATNA1, CPXCR1, MBTD1, RHCG, CLDN5, USP54,
PLCH1, TMEM205, CD74, DRD2, DLL1, PLA2G12A, ZNF226, JAM2, PNMA8B, FZD10, ARHGEF19, WNT3A, PLLP, CATSPERG, MED9, TIMM50, ZHX1, PLP1, LAMA1, CARHSP1, SLC2A5, TFB1M, ZBTB20, PACS2, HOXD10,
HPSE2, GFI1B, SLCO1B3, MRPL39, SLC25A13, SLC26A6, SLC9A7, TRAPPC2L, SCYL1, GPRC5A, FAM234A, LRSAM1, CENPF, GATM, FASN, WFDC2, TAS2R42, TBC1D12, PARD3, EEIG1, ELOC, ZIC2, TKFC, CCNK, COL5A2,
NFE2L3, SEMA6A, UBE2L3, DOK7, CDH2, OCLN, ADCY8, PDE9A, CEP290, GPR108, CDKN2D, RAB30, DNAJC16, LYZL1, RNF152, TMC6, BTG1, TMEM50B, EIF2B4, RCBTB2, SLC22A2, ECE2, BFSP2, WDR46, KLK10,
DNALI1, S100A16, SLC18A1, GLOD5, IRAG1, COMMD5, DNER, CCP110, PRC1, ZDHHC20, PTPRB, BLMH, CUL7, ARMH3, GALNT1, DKK1, BHMT2, NIPSNAP3A, EIF2AK4, ZNF606, ARRDC3, SERINC5, A2M, AQP9, S100G,
ODAD4, EPS15L1, USP24, PRRC2C, CATSPER1, MBP, RUFY4, MTSS2, GPR137, ECHS1, FNTA, ING4, ZNF219, TMEM125, ABHD3, SLC6A16, LAPTM5, DAAM2, ID4, PNPO, ASCL2, UFL1, UBN2, RXRB, SIRT2,
SEMA6D, SIAH3, GTF2I, NADSYN1, PICALM, CFDP1, ABHD14B, ASPH, CDS2, NFYC, NPHS2, GNAS, SOX11, SLC4A7, KMT5C, ECI2, LIME1, VCAM1, RCAN3, MICALL1, NDUFS1, TTC24, SLC13A1, ZBTB14, ALDH18A1,
PTGR2, DMAP1, PPOX, DMC1, SLC45A3, DDX59, FGFR3, BLCAP, DGKA, HYAL3, REC8, IRAK1, ICOS, PDXK, PTGDS, WNT1, EHD4, STMN4, ALDOC, RHOBTB3, WSCD1, FRS3, ACSBG1, SERPINA5, PIGP,
NFX1, USP16, PCSK6, FAM76B, LIM2, OPTN, FBXL21P, MYBBP1A, MAP2, COMMD8, SLC6A12, RPN1, TSPAN2, ANK1, TMEM9, OTP, MED8, FLYWCH1, METAP1D, TRPM3, SARNP, CLK1, MTRES1, RGN, KCTD5,
IRGM, OSBPL9, VSX2, IVD, UPP2, IL10RB, EPGN, GFAP, MRPL20, MOB3B, UGT1A3, JUN, VAC14, KCNK13, LIPT1, INPP5F, AP3S2, PDK4, LRRC42, DSC2, PNPLA2, CGRRF1, ENTPD6, NRSN2, WDR41,
TSPAN4, ELMOD3, INTS3, CD93, ITIH5, CHST2, GLUL, ETFRF1, ATAD2B, MAP2K6, RORC, APOE, MMEL1, RPS24, TNFRSF21, BLTP2, AANAT, NCS1, DDX31, TBKBP1, BTD, ZNF496, NID1, GGN, GNB2,
NDRG1, ERAP1, ANKRD35, SLC17A2, AGAP3, PFKFB1, KITLG, NXPH4, SLC5A3, QDPR, LRRC72, POU2AF2, EXOSC3, TPPP3, DDX5, LMTK3, ORMDL3, MAGED1, CA2, BCL6, SSR1, SLC35D2, AMFR, CBY3, TMEM147,
SASS6, NBR1, LATS2, FTCD, BST1, LAD1, ZNRD2, PGD, PHLDB1, DHRS1, CTPS1, ABCA9, HBEGF, RNF130, B3GNT4, PNCK, ZNHIT6, CSRP1, KANK1, TMEM101, MYL9, ABCG8, HEATR5B, RAB31, ETS1,
PCBP3, YARS1, IRF9, TBC1D2B, ALDH2, FA2H, PELO, MMUT, DPM3, OPRM1, AGPAT3, CLCN6, GAB1, OR6K2, SLC40A1, RBMS3, NUBPL, PAK2, RASGRF1, HIGD1B, UNC80, MYL6, CDC25A, SYCE1, ORC3,
GPR84, PPCS, SH3BP1, RPL35A, VASH2, TIMM8B, WDR55, SLC44A1, FRMD4A, CISD2, KCTD19, ARTN, SON, PAX3, FMO5, REEP3, ENO4, RNF208, MTUS1, MAGEE2, CD3E, COPB2, RHOQ, OVCH2, STK32A,
CDCA7, ARHGAP24, FGFR1, OPALIN, SLC2A1, DND1, ELK3, INTS1, SMAD5, ENKUR, GLO1, SETBP1, EPRS1, CAPN13, MKRN2OS, NDUFAF1, GPRC5B, CNN3, SERPINH1, HSPB8, MYH11, GSDME, BTC, POU5F1, MALL,
TCF7L2, PACSIN2, SPATC1L, MRPS5, ZNF358, SLC38A1, OR4K2, NR2E3, MKLN1, NEXN, RNF139, PLEKHH1, CDC14B, MPND, BCKDHB, SOX13, CRTAP, MAPK8IP2, ZFYVE19, TMEM242, GHRHR, PRPF4, PRR15, LCK, CLDN11,
PCDHB16, CHD4, NPR1, EPB41L4A, BAIAP2L1, LAMB2, MAD1L1, ELOVL1, PDE6D, MTRR, TAF4B, P2RY2, SNCAIP, MPDU1, UCKL1, GRIK1, ASPA, FNBP1, TRIP4, SLC14A2, RGS1, DCAF11, SLC4A2, PDGFRA, HEMK2,
CRYAB, IL20RB, ITGB1BP2, MACROD1, ATP1B2, MATCAP2, MAG, RETN, PINX1, FOXA3, CBLN3, MMP9, FIMP1, MMS19, CHRNB2, F2R, LIPE, UNC13D, LMAN2L, CSTB, SYTL3, KLRD1, SASH1, KLHL24, INPP4B,
PLEKHG3, KCNJ10, SYCP3, LMO2, RAB3GAP1, CYP7A1, SLC16A6, MEF2B, GARS1, UNC5B, ANXA9, GMPS, CLIC4, TPP2, PALM2AKAP2, CLCN5, SMIM8, ATP2B3, SFPQ, NELL1
